Organism: Homo sapiens
Source: Probes & Drugs

Targets (11):
- FGFR1 (fibroblast growth factor receptor 1): biochemical pActivity 5.31
- TDP1 (tyrosyl-DNA phosphodiesterase 1): biochemical pActivity 6.35
- RECQL (RecQ like helicase): biochemical pActivity 4.4
- PDGFRB (platelet derived growth factor receptor beta): biochemical pActivity 5.55
- L3MBTL1 (L3MBTL histone methyl-lysine binding protein 1): biochemical pActivity 4.5
- ALDH1A1 (aldehyde dehydrogenase 1 family member A1): biochemical pActivity 4.45
- TGR: biochemical pActivity 4.8
- MAPT (microtubule associated protein tau): biochemical pActivity 4.8
- FFP: biochemical pActivity 4.4
- EGFR (epidermal growth factor receptor): biochemical pActivity 6.1; cellular pActivity 6.1
- KDR (kinase insert domain receptor): biochemical pActivity 5.37

Compound: AG-183
